Organism: Homo sapiens
Source: Harmonizome dataset HuGE Navigator Gene-Phenotype Associations
Set type: phenotype
Association: gene-phenotype associations by automated GWAS curation
Measurement: genetic association by text-mining

Genes (37):
MBL2, IL9R, IL9, LELP1, IL7R, IL12B, ALOX15, NPSR1, IL13, TGFB1, TNF, GSTT1, KCNS3, HLA-DRB1, IL10, HLA-DQB1, IL13RA1, SCGB1A1, ITGB3, HLA-DQA1, GSTM1, GSTP1, HLA-DPB1, GSDMB, IL4,
IL1RN, IL4R, CCL5, IL1A, NOS3, NOS1, ADRB2, IL2, IL18, GSDMA, IL1B, LTC4S

Gene list: Respiratory Hypersensitivity
